# dkk1

Organism: Homo sapiens
Source: Harmonizome dataset GeneRIF Biological Term Annotations
Set type: biological term
Association: gene-biological term associations from literature-supported statements describing functions of genes
Measurement: association by literature curation

dickkopf WNT signaling pathway inhibitor 1. This gene encodes a protein that is a member of the dickkopf family. It is a secreted protein with two cysteine rich regions and is involved in embryonic development through its inhibition of the WNT signaling pathway. Elevated levels of DKK1 in bone marrow plasma and peripheral blood is associated with the presence of osteolytic bone lesions in patients with multiple myeloma. [provided by RefSeq, Jul 2008] (NCBI Entrez Gene Database, 22943)

Genes (70):
- ANK3 (ankyrin 3)
- APC (APC regulator of Wnt signaling pathway)
- ASCL1 (achaete-scute family bHLH transcription factor 1)
- ATF4 (activating transcription factor 4)
- BMP2 (bone morphogenetic protein 2)
- BMP4 (bone morphogenetic protein 4)
- BRAF (B-Raf proto-oncogene, serine/threonine kinase)
- CA9 (carbonic anhydrase 9)
- CCL3 (C-C motif chemokine ligand 3)
- CD44 (CD44 molecule (IN blood group))
- CDH1 (cadherin 1)
- CDKN1A (cyclin dependent kinase inhibitor 1A)
- CER1 (cerberus 1, DAN family BMP antagonist)
- CTNNA3 (catenin alpha 3)
- CTNNB1 (catenin beta 1)
- CTNNBIP1 (catenin beta interacting protein 1)
- DKK1 (dickkopf Wnt signaling pathway inhibitor 1)
- DKK2 (dickkopf Wnt signaling pathway inhibitor 2)
- DKK3 (dickkopf Wnt signaling pathway inhibitor 3)
- DKK4 (dickkopf Wnt signaling pathway inhibitor 4)
- DNAJB6 (DnaJ heat shock protein family (Hsp40) member B6)
- EWSR1 (EWS RNA binding protein 1)
- FGF20 (fibroblast growth factor 20)
- FHL2 (four and a half LIM domains 2)
- FLI1 (Fli-1 proto-oncogene, ETS transcription factor)
- FRZB (frizzled related protein)
- FZD5 (frizzled class receptor 5)
- FZD8 (frizzled class receptor 8)
- GATA6 (GATA binding protein 6)
- GJA1 (gap junction protein alpha 1)
- GREM1 (gremlin 1, DAN family BMP antagonist)
- GSK3B (glycogen synthase kinase 3 beta)
- JUN (Jun proto-oncogene, AP-1 transcription factor subunit)
- KDM1A (lysine demethylase 1A)
- KDM6A (lysine demethylase 6A)
- KDM6B (lysine demethylase 6B)
- KREMEN1 (kringle containing transmembrane protein 1)
- KREMEN2 (kringle containing transmembrane protein 2)
- LINC00467 (long independently transcribed non-coding RNA 467)
- LRP5 (LDL receptor related protein 5)
- LRP6 (LDL receptor related protein 6)
- MAPK8 (mitogen-activated protein kinase 8)
- MESD (mesoderm development LRP chaperone)
- MITF (melanocyte inducing transcription factor)
- MMP7 (matrix metallopeptidase 7)
- MYC (MYC proto-oncogene, bHLH transcription factor)
- MYCN (MYCN proto-oncogene, bHLH transcription factor)
- NANOG (Nanog homeobox)
- NMI (N-myc and STAT interactor)
- PROK1 (prokineticin 1)
- PTEN (phosphatase and tensin homolog)
- PTHLH (parathyroid hormone like hormone)
- ROMO1 (reactive oxygen species modulator 1)
- RUNX2 (RUNX family transcription factor 2)
- SCARA5 (scavenger receptor class A member 5)
- SFRP1 (secreted frizzled related protein 1)
- SFRP2 (secreted frizzled related protein 2)
- SFRP4 (secreted frizzled related protein 4)
- SOST (sclerostin)
- SOX2 (SRY-box transcription factor 2)
- STAT3 (signal transducer and activator of transcription 3)
- TET1 (tet methylcytosine dioxygenase 1)
- TNFRSF11B (TNF receptor superfamily member 11b)
- TNFSF11 (TNF superfamily member 11)
- TPH1 (tryptophan hydroxylase 1)
- VDR (vitamin D receptor)
- WFDC1 (WAP four-disulfide core domain 1)
- WNT1 (Wnt family member 1)
- WNT3A (Wnt family member 3A)
- WNT5A (Wnt family member 5A)
